laminin-5 complex
Homo sapiens, Harmonizome dataset COMPARTMENTS Text-mining Protein Localization Evidence Scores

A laminin complex composed of alpha3, beta3 and gamma2 polypeptide chains. (Gene Ontology, GO_0005610)

Set type: cellular component
Association: protein-cellular component associations from automated text-mining of biomedical literature
Measurement: association by text-mining

Genes (141):
LAMB3 LAMC2 COL17A1 COL7A1 LAMB2 LAMA3 ITGA6 ITGB4 ITGA3 FN1 NID1 MMP2 MMP7 TNC MMP14 BMP1 WARS1 KRT14 THAP2 CDH1 MMP1 LAMA5 CD151 CD79A MMP19
FLG MMP9 MMP10 IVL KRT5 KRT3 EGFR PHYH DST DSG3 KRT13 LAMA4 MMP8 TLL1 KRT10 FGF7 MMP3 MMP26 PCOLCE2 TGFB1 KRT12 LAD1 ITGB1 TMSB4X SDC1
TLL2 MMP13 DSG1 FBN1 TIMP2 ECM1 ITGB7 ITGB6 ITGB8 DSC1 EBAG9 CD44 MGAT3 CD9 AMTN PKP1 SFN LYPD3 MMP12 AQP5 FSCN3 MIR100 CD81 FSCN2 TIMP1
CNTN4 EPHA2 ERBB2 GJA1 PLEC AKT1 SEBOX TOX4 ITGB2 MET MED10 FBLN2 BHLHE23 ZNF135 MIRLET7C MUC5B NDUFC2 TIMP3 IL12RB2 ASB14 HGF TM4SF5 KRT1 AMELX SDC4
SFTPC AMELY FSCN1 LORICRIN CDKN2A FUT8 LAMB1 ABCG2 GDF11 MSX1 BHLHE22 RAC3 PLG RAC1 CDH2 SHC3 ITGB3 TSPAN8 DSP CHRD TP53 IL1B CDC42 SHH VEGFC
LAMA2 MSX2 CD82 CST3 SLC22A2 SRRM1 PTGS2 RUNX2 LGALS7B BAZ2A PLAU DAG1 HRAS ITGAV GMNN CTSS
